# autosomal recessive sensory neuropathy with spastic paraplegia

Organism: Drosophila melanogaster
Source: Alliance of Genome Resources disease annotations
Evidence codes: IEA electronic annotation

A hereditary sensory and autonomic neuropathy that has material basis in homozygous mutation in the CCT5 gene on chromosome 5p15.2.

Associated genes (1):
- CCT5 (Chaperonin containing TCP1 subunit 5): implicated via orthology, IEA based on CCT5 (Hsa)

Identifier: DOID:0061188
Synonyms: CCT5-RELATED DISORDER; HEREDITARY SENSORY AND AUTONOMIC NEUROPATHY WITH SPASTIC PARAPLEGIA
Parent terms: is a hereditary sensory and autonomic neuropathy; is a autosomal recessive disease; is a motor peripheral neuropathy
